Vascular cognitive impairment
Homo sapiens, DisGeNET, all sources

UMLS: C3805043
Class: Disease or Syndrome

Score below 0.1, mostly text-mined (42):
- APOE (apolipoprotein E)
- NOTCH3 (notch receptor 3)
- CSF2 (colony stimulating factor 2)
- GABPA (GA binding protein transcription factor subunit alpha)
- IFNG (interferon gamma)
- IGF1 (insulin like growth factor 1)
- LAMC2 (laminin subunit gamma 2)
- MTHFR (methylenetetrahydrofolate reductase)
- NFE2L2 (NFE2 like bZIP transcription factor 2)
- S100B (S100 calcium binding protein B)
- TGFB1 (transforming growth factor beta 1)
- PARP1 (poly(ADP-ribose) polymerase 1)
- AGT (angiotensinogen)
- AGTR2 (angiotensin II receptor type 2)
- ANGPT1 (angiopoietin 1)
- ATF3 (activating transcription factor 3)
- CBS (cystathionine beta-synthase)
- CSF3 (colony stimulating factor 3)
- CST3 (cystatin C)
- DIH1 (diaphragmatic hernia 1)
- EPHX2 (epoxide hydrolase 2)
- MTOR (mechanistic target of rapamycin kinase)
- IRF1 (interferon regulatory factor 1)
- KCNJ13 (potassium inwardly rectifying channel subfamily J member 13)
- KDR (kinase insert domain receptor)
- MYLK (myosin light chain kinase)
- NUBP1 (NUBP iron-sulfur cluster assembly factor 1, cytosolic)
- REN (renin)
- ATXN2 (ataxin 2)
- SNCA (synuclein alpha)
- TLR4 (toll like receptor 4)
- TM7SF2 (transmembrane 7 superfamily member 2)
- TNF (tumor necrosis factor)
- TP63 (tumor protein p63)
- KL (klotho)
- HDAC9 (histone deacetylase 9)
- ASAH2 (N-acylsphingosine amidohydrolase 2)
- COASY (Coenzyme A synthase)
- C9orf72 (C9orf72-SMCR8 complex subunit)
- MIR126 (microRNA 126)
- MIR26B (microRNA 26b)
- MIR501 (microRNA 501)
